# transferase activity, transferring pentosyl groups (GO:0016763)

Organism: Saccharomyces cerevisiae
Source: YeastEnrichr library GO Molecular Function 2018
Set type: genes annotated to a Gene Ontology molecular function

Genes (17):
- XPT1 (xanthine phosphoribosyltransferase)
- MEU1 (S-methyl-5-thioadenosine phosphorylase)
- PNP1 (purine-nucleoside phosphorylase)
- HIS1 (ATP phosphoribosyltransferase)
- ADE4 (amidophosphoribosyltransferase)
- BNA6 (nicotinate-nucleotide diphosphorylase (carboxylating))
- RIT1 (tRNA A64-2'-O-ribosylphosphate transferase)
- APT1 (adenine phosphoribosyltransferase APT1)
- TRP4 (anthranilate phosphoribosyltransferase)
- APT2 (adenine phosphoribosyltransferase APT2)
- URA10 (orotate phosphoribosyltransferase URA10)
- HPT1 (hypoxanthine phosphoribosyltransferase)
- FUR1 (uracil phosphoribosyltransferase)
- URA5 (orotate phosphoribosyltransferase URA5)
- NPT1 (nicotinate phosphoribosyltransferase)
- HIS7 (imidazoleglycerol-phosphate synthase)
- DUG3 (glutamine amidotransferase subunit DUG3)
